# GOBP_MULTI_MULTICELLULAR_ORGANISM_PROCESS

Organism: Homo sapiens
Source: MSigDB 2026.2.Hs, GO biological process

multi-multicellular organism process

Members (160):
ADCY7, PSG6, GJA1, PSG11, PLA2G4C, PTHLH, TMED2, KLK14, PRNP, TCF23, CRHBP, TNP2, RLN2, ARHGDIB, CRHR1, PCSK5, APELA, AGRP, SCGB1A1, YTHDF3, HPGD, PTGER1, IL11RA, CALR, CLIC5,
AMBP, CRH, ADRA2B, IHH, CYP1A1, GHRL, ITGB3, SPP1, CORIN, SLC38A3, FOSB, PRLR, MSTN, SMURF2, COL16A1, DSG1, OXTR, LNPEP, UCN, HYAL3, AGO2, SLC38A1, TGFB1, TACR1, FUT7,
TPPP3, PRLHR, ACR, TLE6, TEKT3, ADCYAP1, CLDN4, EMP2, PRL, SH3PXD2B, STOX2, RARA, EDDM3A, PSG9, ADRA2A, GNRH1, SLC38A2, RLN1, RGS2, VDR, FSHB, GHSR, NDP, SPHK2, OXT,
STC1, CAD, ACVR1C, PSG1, TGFBR1, SEMG1, PTN, PSG3, OVGP1, UPRT, IGFBP7, STC2, PZP, ITGA2, EPYC, IL1B, CD38, ENDOU, CALCA, MIR15B, PAPPA, ACVR1B, ABCC8, APLF, TAC1,
NDRG3, ACOD1, MAGED2, TIMP1, ACVR2B, KRAS, PSG7, IGFBP2, MMP2, FBLN1, PNOC, CAPN2, RPL29, MIR21, ITGA5, SLC19A1, DCAF13, APOL2, IGFBP5, PARP1, PARP2, SLC2A1, NPFF, PSG5, SOD1,
LGALS9, HAVCR2, TAC3, BCL2, BSG, PSG2, NODAL, PSG4, NPPA, VEGFA, SYDE1, SMAD3, PPARD, ANGPT2, IDO1, FOS, PTGFR, TRO, ACE2, MIR16-1, TEAD3, GNAS, SMAD2, KLF1, LEP,
MAFF, SERPINA5, FBN2, EDN1, AVPR1A, DKKL1, PLA2G4B, C1QBP, SMCP, HSD11B2

Exact source: GO:0044706
